Transcription factor: NFX1 (nuclear transcription factor, X-box binding 1)
Species: Homo sapiens
Database: ChEA3 tissue library, ovary
Content: genes co-expressed with the factor in samples of this tissue

Co-expressed genes (300):
AC009967.3, GPR52, AC016582.2, OR6J1, AC018463.4, CARD14, RP11-346C16.1, RP11-1221G12.2, PLD5, ZNF583, RP11-472I20.6, RP11-545G3.2, CPHL1P, FAM90A11, RP11-325E5.4, DNAAF4, FGGY, IFIT6P, IL3, OR2T11, FRG2LP, SIGLEC30P, RP11-38O14.5, RPL32P35, RP11-790I12.6,
HLFP1, RP11-618I10.4, CIROZ, TAAR3P, RP11-618N24.1, MAPK6P2, SLC35D4, ARL6IP1P2, AC019178.2, MINAR2, PHB1P7, GRHL3, RP11-680L20.1, SETP6, FCN3, RP11-404G16.2, CECR2, SLC17A2, GJB7, UGT1A12P, MTND5P2, HSCB, CFL1P5, SMYD1, RP5-1000K24.2,
RP11-571M6.15, PKD1L2, RP11-35N6.6, ZNF596, RP11-476C8.2, SAR1AP1, RP11-697H10.1, RPL17P17, RP11-151H2.3, TUBB8P6, RBM22P13, RP11-308D16.2, AC013429.5, ENOSF1, CH17-53B9.2, ST13P2, RPL7P35, FYTTD1P1, ADAM3A, RP11-429A20.2, ACOD1, G6PC2, MRPL57P8, SIRT5, ABCG5,
CLVS1, GLT1D1, PRR18, APOC4, BOLL, METTL15P1, CTA-246H3.8, NHP2P1, ILDR2, PLA2G4B, HMGN1P14, CTC-359D24.3, RP11-10O17.1, AMDHD1, PHB1P2, SKP1P1, TPT1P5, KRT18P9, RP11-114M5.1, DRD1, RP11-488C13.1, FAM227B, RPSAP21, MAPK6P4, NAT2,
FOXI2, TBC1D13, RP5-1063M23.3, XXBAC-BPG116M5.17, ADAMTS7P4, CEP19, MTATP8P1, FAM20A, LRRC63, EIF5AP4, CYP4F8, TEX29, RP11-10A2.1, AKAP1, THEM4, AC005477.1, KRT18P15, SULT1B1, TMEM161B, MTND4P16, VSIG1, TRGC1, BIVM-ERCC5, COX20, RP11-345P4.6,
UBXN8, SPINK9, RP11-324H7.1, C3orf22, NEUROD6, DIPK2B, RP11-381O7.3, GPR37, RP11-58E21.1, U47924.6, GLULP3, RPS4XP8, TNPO1P1, DMGDH, SRARP, AC004953.1, TMEM182, MARK2, RAB6D, ERICH5, LRRFIP1P1, RPL5P5, NCAPGP1, GOT2P2, OPA3,
TBCK, SLC26A8, SLC7A14, TMEM220, PHACTR2P1, TUBE1, MAPKAPK5, DUSP7, CD48, ZFAT, ORC4, IVL, GSC, UBE2D3P1, UROC1, SAA4, SLCO1B7, CAPN3, MYL6BP1, AC073551.1, AGGF1P1, FETUB, ANKRD7, CCND2P1, NABP1,
TUBG2, HSD17B13, NEK2P4, PRR34, FCRL5, ITIH2, SEC14L4, RPSAP48, AC062016.3, FLJ42102, RPTN, KPNA5, FTOP1, ZNF814, STAT4, MS4A4E, CMTR1, RP11-110J1.2, HABP2, LRRC46, CTD-2104P17.1, AKR1C4, PSG3, SMLR1, PA2G4P1,
PIPOX, NIFKP4, CACNA2D4, RPL7AP34, CSRNP3, MS4A6A, GON4L, MT1B, NME2P1, AKR1C8, TMEM52B, DNAJC30, SLC41A2, KIN, SLC16A2, YWHAQP5, SLC60A2P1, AC010287.1, RPSAP36, APOC1P1, AGMO, NEIL1, MTND4P26, EPHX2, OXNAD1,
HLA-DRB7, CPB2, DCAF8L1, LDHAL6A, GEMIN2, AGXT2, PACRGL, RP1-164F3.8, CYB5R4, AL358113.1, GLUD2, ENOX1, ATXN3, FBP1, EIF2S2P2, KRT18P36, HOXB13, LRRN4CL, ASXL3, RDH16, TMEM266, VEZF1P1, TRMT10B, TXNDC15, RP11-617J18.1,
RP11-532F6.2, CKMT2, AC012066.1, RPL21P122, BOLA2P2, DNASE1L3, RP11-153M7.3, MTCO3P13, GATD1, APOM, QTRT2, NPC1L1, ZNF519, DPYS, ABHD14A-ACY1, MGP, KLHL7, GS1-21A4.2, SCGB2B2, TRBV12-4, GRM8, EEF1AKMT3, CRIP3, KCNB1, USP17L10,
KLKB1, AKAP7, MARCHF2, AC002310.17, AC002069.5, GALT, NR3C2, RNF115, NKAP, CBX3P1, ZNF552, AC096949.1, FAM174B, KIAA2012, C2orf72, LDHAP5, TMEM138, WNT2, RNF223, EHHADH, HAO2, GRAMD4P8, SERBP1P1, RP4-635E18.9, AFM
